# CUAUUUC

Organism: Homo sapiens
Source: miEAA, miRBase Seed family mature

microRNAs (1):
hsa-miR-138-2-3p
